# positive regulation of microglial cell migration

Organism: Homo sapiens
Source: Gene Ontology annotations
Aspect: biological process
Evidence codes: IDA direct assay; IEA electronic annotation; IMP mutant phenotype; ISS sequence or structural similarity; TAS traceable author statement

Any process that activates or increases the frequency, rate or extent of microglial cell migration.

Genes annotated directly (6):
- CCL3 (C-C motif chemokine ligand 3): involved in, TAS PMID:29518356
- CSF1 (colony stimulating factor 1): involved in, IDA PMID:19100238
- CX3CL1 (C-X3-C motif chemokine ligand 1): involved in, IDA PMID:10415068
- P2RX4 (purinergic receptor P2X 4): involved in, TAS PMID:28912710; ISS (occurs in microglial cell; part of cellular response to ATP; part of regulation of chemotaxis)
- P2RY12 (purinergic receptor P2Y12): involved in, TAS PMID:28912710; ISS (occurs in microglial cell; part of cellular response to purine-containing compound; part of regulation of chemotaxis); ISS (part of cellular response to ATP; occurs in microglial cell; part of cerebral cortex radial glia-guided migration; part of positive regulation of chemotaxis); ISS (part of cellular response to ATP) PMID:20091784
- TREM2 (triggering receptor expressed on myeloid cells 2): involved in, IMP (occurs in microglial cell) PMID:33097708; ISS (occurs in hippocampal formation); ISS; ISS (occurs in brain; occurs in microglial cell); 3 more

Complexes and other annotated entities (1):
- Amyloid-beta protein 42 oligomeric complex: involved in, IDA (occurs in microglial cell; part of microglial cell activation) PMID:28912710

Identifier: GO:1904141
Synonyms: up regulation of microglial cell migration; up-regulation of microglial cell migration; upregulation of microglial cell migration
Parent terms: is a positive regulation of glial cell migration; is a regulation of microglial cell migration; is a positive regulation of macrophage migration
Regulates: positively regulates microglial cell migration
